Organism: Homo sapiens
Source: Rat Genome Database disease ontology annotations
Evidence codes: EXP inferred from experiment; IAGP association of genotype and phenotype; IEP expression pattern; ISO sequence orthology

Genes annotated directly (141):
- CASP8 (caspase 8): treatment, ISO PMID:29588340
- TRIO (trio Rho guanine nucleotide exchange factor): EXP from CTD PMID:19233941
- MIR652 (microRNA 652): EXP from CTD PMID:21035526
- AKT1 (AKT serine/threonine kinase 1): EXP from CTD PMID:26297436
- ACY1 (aminoacylase 1): EXP from CTD PMID:21472284
- AOPEP (aminopeptidase O (putative)): EXP from CTD PMID:21472284
- PEBP1 (phosphatidylethanolamine binding protein 1): EXP from CTD PMID:21472284
- BCAT2 (branched chain amino acid transaminase 2): EXP from CTD PMID:19233941
- SMAD4 (SMAD family member 4): treatment, ISO PMID:24680176
- ZBTB20 (zinc finger and BTB domain containing 20): EXP from CTD PMID:28220687
- EIF4EBP1 (eukaryotic translation initiation factor 4E binding protein 1): EXP from CTD PMID:26297436
- TSC2 (TSC complex subunit 2): EXP from CTD PMID:26297436
- MIR99B (microRNA 99b): EXP from CTD PMID:21035526
- ACTC1 (actin alpha cardiac muscle 1): EXP from CTD PMID:21472284
- MIR483 (microRNA 483): EXP from CTD PMID:21035526
- CEBPA (CCAAT enhancer binding protein alpha): EXP from CTD PMID:21785164
- MIR125A (microRNA 125a): EXP from CTD PMID:21035526
- KLF7 (KLF transcription factor 7): EXP from CTD PMID:38184286
- MIRLET7D (microRNA let-7d): EXP from CTD PMID:21035526
- TSLIG1 (tRNA splicing ligase complex subunit 1): ISO from CTD PMID:19233941
- MIR30D (microRNA 30d): EXP from CTD PMID:21035526
- TNK2 (tyrosine kinase non receptor 2): EXP from CTD PMID:19233941
- PIM1 (Pim-1 proto-oncogene, serine/threonine kinase): EXP from CTD PMID:26297436
- TPM4 (tropomyosin 4): EXP from CTD PMID:15986332
- UQCR11 (ubiquinol-cytochrome c reductase, complex III subunit XI): EXP from CTD PMID:19233941
- TFF3 (trefoil factor 3): ISO PMID:17847023
- IGFBP1 (insulin like growth factor binding protein 1): EXP from CTD PMID:12619036
- CAT (catalase): EXP from CTD PMID:14580687
- MPO (myeloperoxidase): EXP from CTD PMID:14580687
- GSTA4 (glutathione S-transferase alpha 4): EXP from CTD PMID:20180811
- CYP24A1 (cytochrome P450 family 24 subfamily A member 1): treatment, ISO PMID:22982628
- IL6 (interleukin 6): EXP from CTD PMID:26297436
- MIR26B (microRNA 26b): EXP from CTD PMID:21035526
- EGF (epidermal growth factor): EXP from CTD PMID:26390243
- ABL1 (ABL proto-oncogene 1, non-receptor tyrosine kinase): EXP from CTD PMID:19233941
- CHN2 (chimerin 2): EXP from CTD PMID:19233941
- CDKN1A (cyclin dependent kinase inhibitor 1A): treatment, ISO PMID:23857431
- MAPK9 (mitogen-activated protein kinase 9): EXP from CTD PMID:21317887; ISO PMID:18081878
- CDKN2A (cyclin dependent kinase inhibitor 2A): EXP from CTD PMID:24991542; ISO PMID:12547284
- PRICKLE2 (prickle planar cell polarity protein 2): EXP from CTD PMID:19233941
- SERPINB3 (serpin family B member 3): EXP from CTD PMID:15986332
- ANXA4 (annexin A4): EXP from CTD PMID:19233941
- FAS (Fas cell surface death receptor): treatment, ISO PMID:29588340
- VEGFA (vascular endothelial growth factor A): EXP from CTD PMID:12399228
- MIR324 (microRNA 324): EXP from CTD PMID:21035526
- TTLL9 (tubulin tyrosine ligase like 9): EXP from CTD PMID:19233941
- PRKAA1 (protein kinase AMP-activated catalytic subunit alpha 1): EXP from CTD PMID:28220687
- MIR151A (microRNA 151a): ISO from CTD PMID:21035526
- MAPK8 (mitogen-activated protein kinase 8): EXP from CTD PMID:21317887
- MIR92B (microRNA 92b): EXP from CTD PMID:21035526
- PHB1 (prohibitin 1): EXP from CTD PMID:15986332
- STAT3 (signal transducer and activator of transcription 3): EXP from CTD PMID:26297436 | treatment, ISO PMID:23596790
- SUV39H1 (SUV39H1 histone lysine methyltransferase): ISO PMID:16497704
- MIR30A (microRNA 30a): EXP from CTD PMID:21035526
- GLI1 (GLI family zinc finger 1): ISO PMID:30537251
- CCDC134 (coiled-coil domain containing 134): EXP from CTD PMID:19233941
- PRKG1 (protein kinase cGMP-dependent 1): EXP from CTD PMID:21472284
- TMEM132D (transmembrane protein 132D): EXP from CTD PMID:19233941
- PSD2 (pleckstrin and Sec7 domain containing 2): EXP from CTD PMID:21472284
- HRAS (HRas proto-oncogene, GTPase): EXP from CTD PMID:2675901
- COG4 (component of oligomeric golgi complex 4): EXP from CTD PMID:21472284
- MGMT (O-6-methylguanine-DNA methyltransferase): EXP from CTD PMID:24991542
- SFTPD (surfactant protein D): IEP PMID:18779194
- GLI3 (GLI family zinc finger 3): ISO PMID:30537251
- SUFU (SUFU negative regulator of hedgehog signaling): ISO PMID:30537251
- EXOSC2 (exosome component 2): EXP from CTD PMID:19233941
- MAGED4 (MAGE family member D4): EXP from CTD PMID:21472284
- MIR200B (microRNA 200b): EXP from CTD PMID:21035526
- MIR340 (microRNA 340): EXP from CTD PMID:21035526
- PBLD (phenazine biosynthesis like protein domain containing): EXP from CTD PMID:21472284
- SOD2 (superoxide dismutase 2): EXP from CTD PMID:15986332
- MIR196B (microRNA 196b): EXP from CTD PMID:21035526
- COL23A1 (collagen type XXIII alpha 1 chain): EXP from CTD PMID:21472284
- SMO (smoothened, frizzled class receptor): ISO PMID:30537251
- HADH (hydroxyacyl-CoA dehydrogenase): EXP from CTD PMID:21472284
- MIR338 (microRNA 338): EXP from CTD PMID:21035526
- IFT88 (intraflagellar transport 88): EXP from CTD PMID:9362446
- CASP3 (caspase 3): treatment, ISO PMID:29588340
- GSTP1 (glutathione S-transferase pi 1): EXP from CTD PMID:15526359; IAGP PMID:28182092; ISO PMID:22272023 | treatment, ISO PMID:21092749; ISO PMID:23981577
- MIR212 (microRNA 212): EXP from CTD PMID:21035526
- MIR98 (microRNA 98): EXP from CTD PMID:21035526
- CISH (cytokine inducible SH2 containing protein): EXP from CTD PMID:26297436
- SIX3 (SIX homeobox 3): EXP from CTD PMID:19233941
- CASP9 (caspase 9): treatment, ISO PMID:29588340
- MAP2K7 (mitogen-activated protein kinase kinase 7): EXP from CTD PMID:21317887
- MIR331 (microRNA 331): EXP from CTD PMID:21035526
- ATP5F1B (ATP synthase F1 subunit beta): EXP from CTD PMID:21472284
- MDM2 (MDM2 proto-oncogene): EXP from CTD PMID:14555611
- IRS1 (insulin receptor substrate 1): EXP from CTD PMID:9466558
- SMAD3 (SMAD family member 3): ISO PMID:24680176
- TP53 (tumor protein p53): ISO from CTD PMID:21317887 | treatment, ISO PMID:28573231
- NR1I3 (nuclear receptor subfamily 1 group I member 3): EXP from CTD PMID:19233941
- SULF1 (sulfatase 1): EXP from CTD PMID:30127996
- PTGS2 (prostaglandin-endoperoxide synthase 2): EXP from CTD PMID:12151359
- GJB1 (gap junction protein beta 1): EXP from CTD PMID:2559087
- CFL1 (cofilin 1): EXP from CTD PMID:21472284
- TRIT1 (tRNA isopentenyltransferase 1): EXP from CTD PMID:21472284
- TLR2 (toll like receptor 2): ISO PMID:22242189
- DDX54 (DEAD-box helicase 54): EXP from CTD PMID:19233941
- HIGD2A (HIG1 hypoxia inducible domain family member 2A): EXP from CTD PMID:19233941
- PSCA (prostate stem cell antigen): EXP from CTD PMID:28220687
- FOXM1 (forkhead box M1): EXP from CTD PMID:13679865
- ALDH2 (aldehyde dehydrogenase 2 family member): EXP from CTD PMID:21472284
- ARG1 (arginase 1): EXP from CTD PMID:21472284
- MMP7 (matrix metallopeptidase 7): ISO PMID:9850086
- GSTO1 (glutathione S-transferase omega 1): EXP from CTD PMID:21472284
- SIRPA (signal regulatory protein alpha): EXP from CTD PMID:21472284
- FTH1 (ferritin heavy chain 1): EXP from CTD PMID:21785164
- STAT5A (signal transducer and activator of transcription 5A): EXP from CTD PMID:15609129
- SOCS4 (suppressor of cytokine signaling 4): EXP from CTD PMID:26297436
- CDX2 (caudal type homeobox 2): EXP from CTD PMID:29439001
- MIR145 (microRNA 145): EXP from CTD PMID:21035526
- CDH1 (cadherin 1): EXP from CTD PMID:19184424
- EFNB2 (ephrin B2): EXP from CTD PMID:19233941
- SHH (sonic hedgehog signaling molecule): ISO PMID:30537251
- BID (BH3 interacting domain death agonist): treatment, ISO PMID:29588340
- MIRLET7B (microRNA let-7b): EXP from CTD PMID:21035526
- CPS1 (carbamoyl-phosphate synthase 1): EXP from CTD PMID:21472284
- INSR (insulin receptor): ISO PMID:21411721
- NOP16 (NOP16 nucleolar protein): EXP from CTD PMID:19233941
- ERGIC3 (ERGIC and golgi 3): EXP from CTD PMID:27588471
- NFKBIA (NFKB inhibitor alpha): treatment, ISO PMID:20045035
- MUC2 (mucin 2, oligomeric mucus/gel-forming): ISO PMID:17847023
- ACE (angiotensin I converting enzyme): treatment, ISO PMID:24959250
- GSTT1 (glutathione S-transferase theta 1): IAGP PMID:28182092
- KRT8 (keratin 8): EXP from CTD PMID:21472284
- WSCD1 (WSC domain sialate O sulfotransferase 1): EXP from CTD PMID:19233941
- PPM1D (protein phosphatase, Mg2+/Mn2+ dependent 1D): IEP PMID:12021784
- MUC1 (mucin 1, cell surface associated): EXP from CTD PMID:28220687
- YIF1A (Yip1 interacting factor homolog A, membrane trafficking protein): EXP from CTD PMID:19233941
- MIR409 (microRNA 409): EXP from CTD PMID:21035526
- SLC52A3 (solute carrier family 52 member 3): EXP from CTD PMID:28220687
- PRDX1 (peroxiredoxin 1): EXP from CTD PMID:15986332
- BAX (BCL2 associated X, apoptosis regulator): treatment, ISO PMID:29588340
- IGF2 (insulin like growth factor 2): EXP from CTD PMID:16092956
- MIR211 (microRNA 211): EXP from CTD PMID:21035526
- ALDH4A1 (aldehyde dehydrogenase 4 family member A1): EXP from CTD PMID:21472284
- ATM (ATM serine/threonine kinase): ISO PMID:11751435
- CCND1 (cyclin D1): EXP from CTD PMID:12151359
- GSTM1 (glutathione S-transferase mu 1): IAGP PMID:28182092
- DPP10 (dipeptidyl peptidase like 10): EXP from CTD PMID:19233941

Further genes annotated to more specific terms (168):
ANXA1, PAK2, H2AX, ZNF354A, POU4F1, TIMP2, SKP2, CSF1R, HDAC2, XPC, MAP2K4, POU5F1, SRSF1, ERCC2, AURKA, PTEN, FANCF, CCNG1, BTG2, MAP2K6, TP63, THRB, FOXP3, CCNE1, KLK10,
NUF2, ERBB3, CYP26A1, CD46, IGFBP6, ESR1, ALOX5, AR, SFRP1, CASP1, TERF2, ALPL, FGFR2, PTGES, BCL2, DNMT1, NAT2, RELA, LDHB, AURKB, ANGPT1, CTTN, PALB2, XRCC1, DLG1,
NBN, ERCC5, AXIN2, CASP6, RUNX3, HLA-DRB1, HOXB13, CREB3L4, SOCS1, PDPN, PDGFRA, HDAC1, ANG, XIAP, TP73, SNAI1, BNIP3, FOS, MSH2, TOP2B, ESR2, BIRC5, SOCS2, CDKN2B, MTHFR,
CYP19A1, RB1, KNSTRN, PTK2, MLH1, OCA2, PRSS8, TERT, ERBB4, ST14, POLH, PRKCA, APC, IGF2R, TOP2A, BRCA2, TFF1, SLC2A1, ERCC3, HLA-DQB1, HIF1A, GEN1, MSH6, CARM1, MIR21,
CDK4, SLC30A4, PDCD1, TYMP, BRCA1, IGFBP3, CCNB1, CCND2, HDAC6, GCG, FLT1, MGP, AKR1C3, CADM1, XPA, MKI67, MT2A, ZCCHC8, AREG, ERCC6, CDKN1B, CTNNB1, TERC, LRP1, GSK3B,
FGF8, TGFB2, ADAM9, SRC, SDHA, ERCC1, FGFR1, STK11, APEX1, TLR9, FASLG, IL1B, MYC, FGF6, NOTCH4, PTCH1, TINF2, DDB2, SFN, IGF1, CA9, MAPK1, FOSL1, LZTR1, ERBB2,
DKC1, MMP2, FZD4, LEF1, SOCS3, TGFB1, KRAS, AMACR, ERCC4, DDB1, MMP9, RXRA, TIMP4, MAPK3, POT1, PGR, CD274, CTNNA1

Disease: pre-malignant neoplasm
A disease of cellular proliferation that results in abnormal growths in the body, which do not invade or destroy the surrounding tissue but, given enough time, will transform into a cancer.
Identifier: DOID:0060071
Synonyms: Precancerous Condition; precancerous conditions; Preneoplastic Condition; preneoplastic conditions
Parent terms: is a disease of cellular proliferation
Child terms with annotated genes: xeroderma pigmentosum (13); in situ carcinoma (148); actinic keratosis (4); Leukoplakia (19); Aberrant Crypt Foci (10); Endometrial Intraepithelial Neoplasia (1); Uterine Cervical Dysplasia (4)
